Organism: Homo sapiens
Source: GTRD 20.06 (part 4 of 4)
Method: at least one ChIP-seq meta-cluster of the factor in the promoter, -1000 to +100 bp from the transcription start site

Bound genes, continued:
PLSCR2, PLSCR4, PLXDC1, PLXDC2, PLXNA3, PLXNA4, PLXNB1, PLXNC1, PLXNC1-AS1, PLXND1, PMEL, PMEPA1, PML, PMP22, PMPCA, PMS2, PNCK, PNKD, PNKP, PNLDC1, PNLIPRP2, PNMA3, PNMA8A, PNMT, PNO1,
PNP, PNPLA6, PNPLA7, PNPLA8, PNPO, PNPT1, PNRC2, POC1A, PODN, PODNL1, PODXL, PODXL2, POFUT1, POFUT4, POGK, POGLUT1, POGLUT2, POLA2, POLD1, POLD3, POLD4, POLDIP2, POLE, POLE2, POLE4,
POLG, POLG2, POLH, POLI, POLL, POLM, POLR1A, POLR1B, POLR1C, POLR1E, POLR1G, POLR2C, POLR2E, POLR2F, POLR2H, POLR2I, POLR2J4, POLR2LP1, POLR2M, POLR3F, POM121, POM121L13P, POM121L2, POM121L9P, POMGNT1,
PON1, PON2, PON3, POP5, POPDC3, POTEG, POTEH, POU2AF1, POU2F2, POU4F3, POU5F1, POU5F2, POU6F1, PPA1, PPAN, PPARA, PPARD, PPAT, PPATP1, PPCDC, PPEF1, PPFIA3, PPFIA4, PPHLN1, PPIB,
PPIE, PPIL6, PPL, PPM1A, PPM1D, PPM1F, PPM1K, PPM1K-DT, PPM1M, PPM1N, PPP1R12A, PPP1R12A-AS1, PPP1R12C, PPP1R13B, PPP1R13L, PPP1R14A, PPP1R15B, PPP1R16B, PPP1R17, PPP1R18, PPP1R1AP1, PPP1R2, PPP1R26P1, PPP1R2B, PPP1R35,
PPP1R35-AS1, PPP1R36, PPP1R37, PPP1R3A, PPP1R3B, PPP1R3C, PPP1R42, PPP1R7, PPP1R8, PPP1R9B, PPP2CA, PPP2R1B, PPP2R2A, PPP2R5B, PPP2R5C, PPP2R5D, PPP3CC, PPP3R1, PPP3R2, PPP4R1, PPP4R2, PPP5C, PPP5D1P, PPP6R1, PPT2,
PPT2-EGFL8, PPY, PRAC2, PRAG1, PRCD, PRCP, PRDM10, PRDM14, PRDM15, PRDM16, PRDM2, PRDM6-AS1, PRDM8, PRDM9, PRDX1, PRDX2, PRDX3, PRDX4, PRDX5, PRDX6, PRELID1, PRELID1P1, PRELID2, PRELID3A, PREP,
PREPL, PREX1, PREX2, PRICKLE2, PRICKLE3, PRIMA1, PRIMPOL, PRKAA1, PRKAA2, PRKAB1, PRKAB1-AS1, PRKACA, PRKAG2, PRKAG3, PRKAR1A, PRKAR1B, PRKAR1B-AS1, PRKAR2A-AS1, PRKCA, PRKCD, PRKCG, PRKCQ-AS1, PRKCSH, PRKCZ, PRKD2,
PRKDC, PRKG1, PRKG2, PRKRIP1, PRMT1, PRMT2, PRMT7, PRMT8, PROC, PRODH2, PROK2, PROKR1, PRORSD1P, PROS1, PROSER1, PROSER2, PROX1, PROX1-AS1, PRPF31, PRPF4, PRPF40B, PRPH, PRPSAP1, PRPSAP2, PRR14,
PRR14L, PRR15, PRR16, PRR22, PRR27, PRR29, PRR36, PRR5L, PRRC2A, PRRC2B, PRRG4, PRRT1, PRRT4, PRRX2-AS1, PRSS23, PRSS3, PRSS30P, PRSS35, PRSS36, PRSS51, PRSS8, PRUNE2, PRXL2B, PSAP, PSCA,
PSD, PSD2, PSD3, PSD4, PSEN1, PSEN2, PSMA4, PSMA7, PSMA8, PSMB4, PSMB8, PSMB8-AS1, PSMB9, PSMC2, PSMC5, PSMD1, PSMD11, PSMD12, PSMD14, PSMD14-DT, PSMD2, PSMD4, PSMD5, PSMD7, PSMD7-DT,
PSMD8, PSMD9, PSME1, PSME2, PSME3, PSME3IP1, PSMF1, PSMG1, PSMG2, PSMG4, PSORS1C1, PSRC1, PSTK, PSTPIP1, PTAFR, PTBP1, PTCD1, PTCD2, PTCH1, PTCH2, PTCHD1, PTDSS1, PTDSS2, PTENP1, PTENP1-AS,
PTGER1, PTGER4, PTGES, PTGES3P4, PTGFR, PTGIS, PTGS1, PTGS2, PTH1R, PTH2R, PTHLH, PTK2B, PTK7, PTMAP5, PTP4A2, PTP4A3, PTPA, PTPMT1, PTPN11, PTPN14, PTPN18, PTPN2, PTPN4, PTPN5, PTPN6,
PTPN9, PTPRA, PTPRB, PTPRD, PTPRD-DT, PTPRE, PTPRF, PTPRG-AS1, PTPRH, PTPRN, PTPRN2, PTPRO, PTPRS, PTPRT-DT, PTPRVP, PTPRZ1, PTTG1, PTTG1IP, PUF60, PUM1, PURA, PUSL1, PVR, PVT1, PWWP3A,
PXDN, PXDNL, PXK, PXT1, PYCR1, PYCR3, PYGO2, PYM1, PYY2, QARS1, QDPR, QKI, QNG1, QPCTL, QPRT, QRFP, QRFPR, QRICH1, QSOX2, QTGAL, QTRT1, R3HCC1, R3HDM4, RAB11A, RAB11FIP3,
RAB11FIP5, RAB15, RAB18, RAB27B, RAB32, RAB33B, RAB33B-AS1, RAB37, RAB3C, RAB3IL1, RAB40B, RAB40C, RAB41, RAB6A, RAB6D, RAB7A, RABEP1, RABEP2, RABEPK, RABGGTA, RABIF, RABL2B, RAC1P7, RAD17, RAD18,
RAD21, RAD21-AS1, RAD23B, RAD50, RAD51, RAD51-AS1, RAD51B, RAD52, RAD9A, RAD9B, RAET1K, RAET1L, RAI1, RAI14, RALA, RALBP1P1, RALGAPA1P1, RALGAPA2, RALGDS, RALGPS1, RALY, RALYL, RAMP2, RAMP2-AS1, RANBP10,
RANBP9, RANGRF, RAP1GAP, RAP1GDS1, RAP2C-AS1, RAPGEF1, RAPGEF2, RAPGEF3, RAPGEF4, RAPGEF4-AS1, RAPGEF5, RAPGEFL1, RAPSN, RARA, RARB, RARG, RARRES2P5, RARRES2P6, RARRES2P9, RASA1, RASA3, RASAL1, RASD1, RASD2, RASGEF1B,
RASGRF2, RASGRP1, RASGRP2, RASL10B, RASL12, RASSF3, RASSF4, RASSF5, RASSF8, RASSF8-AS1, RAVER1, RAVER2, RAX, RAX2, RB1-DT, RBBP8, RBBP9, RBCK1, RBFA, RBFADN, RBFOX1, RBFOX3, RBL2, RBM10, RBM11,
RBM15, RBM18, RBM20, RBM22, RBM39P1, RBM42, RBM44, RBM47-AS1, RBM48, RBM5, RBM6, RBM7, RBMS3, RBMXL2, RBP1, RBPJ, RBPJL, RBPMS, RBSN, RBX1, RC3H2, RCAN1, RCAN2, RCBTB1, RCC1,
RCC2, RCE1, RCHY1, RCL1, RCN1, RCN2, RCN3, RCOR2, RCOR3, RDH13, RDXP1, REC114, RECK, RECQL, RECQL5, REEP1, REEP5, REL, REL-DT, RELL2, RELN, REM1, REN, RER1, RERE,
RERG, RESP18, RETREG3, REXO2, REXO4, REXO5, RF02164, RFC2, RFC3P1, RFC4, RFC5, RFESD, RFPL2, RFPL3S, RFWD3, RFX1, RFX2, RFX3, RFX4, RFX6, RFX8, RGL1, RGL4, RGMA, RGMB,
RGR, RGS12, RGS14, RGS17, RGS2, RGS22, RGS3, RGS5, RGS6, RGS7, RGS8, RGS9, RGS9BP, RHBDD2, RHBDD3, RHBDF2, RHCE, RHEB, RHEBL1, RHOA, RHOBTB1, RHOBTB2-AS1, RHOBTB3, RHOT1P1, RIC3,
RIC3-DT, RIC8A, RIIAD1, RILPL1, RIMKLB, RIMS1, RIMS2, RIMS3, RIMS4, RINL, RINT1, RIOX2, RIPOR1, RIPOR3, RIT1, RITA1, RLIG1, RLIMP3, RLN3, RMDN1, RMDN3, RMI1, RMND1, RMND5B, RMP24,
RMP64, RN7SK, RN7SKP22, RN7SL160P, RN7SL263P, RN7SL32P, RN7SL381P, RN7SL471P, RN7SL646P, RN7SL665P, RN7SL685P, RN7SL68P, RN7SL832P, RN7SL835P, RN7SL838P, RNA5S12, RNA5SP207, RNA5SP21, RNA5SP242, RNA5SP243, RNA5SP283, RNA5SP284, RNA5SP359, RNA5SP377, RNA5SP379,
RNA5SP418, RNA5SP434, RNA5SP45, RNA5SP478, RNA5SP530, RNA5SP85, RNASE4, RNASEH1, RNASEH1-DT, RNASEH1P2, RNASEH2A, RNASEH2B, RNASEH2C, RNF10, RNF111, RNF123, RNF139-DT, RNF14, RNF14P3, RNF150, RNF157, RNF157-AS1, RNF166, RNF168, RNF169,
RNF17, RNF175, RNF180, RNF182, RNF187, RNF212, RNF213, RNF213-AS1, RNF220, RNF225, RNF24, RNF31, RNF38, RNF4, RNF40, RNF6, RNFT1, RNFT1-DT, RNGTT, RNH1, RNLS, RNMT, RNPEP, RNPEPL1, RNU1-103P,
RNU1-5P, RNU2-32P, RNU5F-2P, RNU6-1, RNU6-1028P, RNU6-1055P, RNU6-120P, RNU6-1238P, RNU6-1267P, RNU6-173P, RNU6-664P, RNU6-665P, RNU6-7, RNU6-781P, RNU6-8, RNU6-9, RNU6-925P, RNU6-92P, RNU7-182P, RNVU1-17, RNVU1-2, RNY3, RNY4P29, RO60, ROBO2,
ROBO3, ROBO4, ROGDI, ROM1, ROMO1, ROPN1L, RORA-AS1, RORB, RORC, ROSSALIND, RPA3, RPAP2, RPAP3, RPGRIP1, RPGRIP1L, RPL10A, RPL10P2, RPL13A, RPL13AP14, RPL13P, RPL13P5, RPL14, RPL17, RPL17-C18orf32, RPL17P16,
RPL18A, RPL19P15, RPL21P124, RPL21P45, RPL21P96, RPL22, RPL23A, RPL23AP5, RPL23AP79, RPL23AP82, RPL26, RPL26L1, RPL26L1-AS1, RPL27A, RPL27AP6, RPL3, RPL31P2, RPL35P10, RPL36AL, RPL36P12, RPL36P20, RPL3L, RPL5, RPL6, RPL7A,
RPL7AP8, RPL8, RPL8P4, RPLP1, RPLP2, RPN1, RPP21, RPP30, RPRD1B, RPS14, RPS15A, RPS15P7, RPS17, RPS19, RPS19BP1, RPS20, RPS21, RPS21-DT, RPS23, RPS24, RPS25, RPS27AP4, RPS27L, RPS28P5, RPS29,
RPS2P1, RPS2P10, RPS2P17, RPS2P28, RPS2P29, RPS2P31, RPS2P32, RPS2P33, RPS2P4, RPS2P48, RPS2P50, RPS2P57, RPS2P6, RPS2P8, RPS3, RPS6KA1, RPS6KA2, RPS6KA4, RPS6KB2, RPS6KC1, RPS6KL1, RPSAP31, RPTOR, RPUSD1, RPUSD3,
RPUSD4, RRAGA, RRAGC-DT, RRAGD, RRAS2, RRM2, RRM2B, RRP15, RRP36, RRP7A, RRP8, RSAD1, RSAD2, RSL1D1, RSL24D1, RSPH1, RSPH1-DT, RSPH14, RSPO3, RSPRY1, RSRC1, RSRP1, RTBDN-AS1, RTEL1, RTF2,
RTKN, RTKN2, RTL8B, RTL8C, RTN1, RTN2, RTN3, RTN4, RTN4R, RTN4RL2, RTP4, RTTN, RUBCN, RUBCNL, RUFY1, RUNDC3A, RUNDC3B, RUNX1T1, RUNX3, RUSC1, RUSF1, RUSF1-DT, RUVBL1, RUVBL2, RWDD2A,
RXFP3, RXRG, RYR1, RYR2, S100A11, S100A16, S100A6, S100B, S100Z, S1PR1, S1PR3, SACK1B, SACK1F, SACK1G, SAE1, SAFB, SAFB2, SALL4, SALL4P1, SAMD12, SAMD14, SAMD15, SAMD4A, SAMD4B, SAMM50,
SAMTOR, SANBR, SAP130, SAP30, SAP30-DT, SAPCD1, SAR1B, SARAF, SARDH, SART1, SATB1, SAXO1, SAXO2, SAXO3, SAXO6, SAYSD1, SBDSP1, SBF1, SBF1P1, SBF2, SBF2-AS1, SBK2, SCAANT1, SCAF8, SCAI,
SCAMP2, SCAMP3, SCAMP4, SCAND3, SCAND3-AS1, SCAPER, SCARA3, SCARB2, SCARF1, SCARF2, SCARNA13, SCARNA16, SCARNA17, SCCPDH, SCD, SCG3, SCG5, SCGB3A1, SCGN, SCHIP1, SCHLAP1, SCLT1, SCLY, SCMH1, SCMH1-DT,
SCN11A, SCN1B, SCN4A, SCN5A, SCNN1A, SCO1, SCPEP1, SCRIB, SCRT1, SCTR, SCUBE3, SCYL1, SCYL2, SDAD1P1, SDC2, SDC4, SDF4, SDHAF2, SDHAF4, SDHAP3, SDHC, SDK1, SDK2, SDSL, SEC11C,
SEC13, SEC14L1, SEC14L2, SEC14L5, SEC16A, SEC22C, SEC23A-AS1, SEC23IP, SEC24A, SEC24B, SEC24B-AS1, SEC31A, SEC61A2, SEC61B, SEC61G-DT, SEC63, SECTM1, SEL1L, SEL1L2, SEL1L3, SELENBP1, SELENOF, SELENON, SELENOOLP, SELENOW,
SELPLG, SEMA3D, SEMA3F, SEMA3G, SEMA4A, SEMA4B, SEMA4D, SEMA4G, SEMA6D, SENP2, SENP3, SENP6, SEPHS1, SEPHS1P6, SEPSECS, SEPTIN1, SEPTIN2, SEPTIN3, SEPTIN5, SEPTIN7P11, SEPTIN7P6, SEPTIN8, SEPTIN9, SERAC1, SERHL2,
SERPINA1, SERPINA10, SERPINA5, SERPINB1, SERPINB6, SERPINB9, SERPING1, SERTAD2, SERTAD3, SESN1, SESN3, SET, SETBP1, SETBP1-DT, SETD2, SETD9, SETDB2, SETMAR, SF1, SF3A1, SF3B2, SF3B5, SFI1, SFMBT1, SFR1,
SFSWAP, SFT2D1, SFTA2, SFTA3, SFTPB, SFTPD, SFXN3, SFXN5, SGCA, SGCD, SGIP1, SGK1, SGK3, SGMS1, SGMS2, SGO2, SGPL1, SGSH, SGSM2, SGSM3, SGTA, SH2B1, SH2D3C, SH2D4A, SH2D7,
SH3BP1, SH3BP2, SH3BP4, SH3PXD2B, SH3RF2, SH3TC1, SH3YL1, SHANK1, SHANK2, SHARPIN, SHB, SHC2, SHCBP1, SHCBP1L, SHE, SHF, SHFL, SHH, SHISA2, SHISA4, SHISA6, SHISAL2A, SHISAL2B, SHLD3, SHOC1,
SHOC2, SHOX2, SHQ1, SHROOM3, SIAH1, SIDT1, SIDT2, SIGIRR, SIGLEC10, SIGLEC11, SIGLEC15, SIGLEC17P, SIGLECL1, SIM1, SIM2, SIN3B, SINHCAF, SIPA1, SIPA1L3, SIRAL1, SIRAL2, SIRPA, SIRT2, SIRT3, SIRT5,
SIRT6, SIRT7, SIX1, SIX2, SIX3, SKIC2, SKIC8, SKIDA1, SKIL, SKOR1-AS1, SKOR2, SKP1, SLAIN1, SLAMF8, SLC10A7, SLC12A3, SLC12A4, SLC12A5, SLC12A5-AS1, SLC12A6, SLC12A7, SLC12A9, SLC12A9-AS1, SLC13A3, SLC15A1,
SLC15A3, SLC15A4, SLC16A1, SLC16A11, SLC16A14P1, SLC16A5, SLC16A7, SLC16A9, SLC17A3, SLC17A7, SLC17A8, SLC18B1, SLC19A1, SLC1A2, SLC1A2-AS2, SLC1A5, SLC1A6, SLC20A2, SLC22A11, SLC22A12, SLC22A16, SLC22A2, SLC22A23, SLC22A3, SLC22A31,
SLC22A4, SLC22A5, SLC22A6, SLC22A8, SLC24A4, SLC25A12, SLC25A14, SLC25A17, SLC25A19, SLC25A1P5, SLC25A2, SLC25A20, SLC25A21, SLC25A23, SLC25A25, SLC25A28, SLC25A31, SLC25A32, SLC25A35, SLC25A36, SLC25A37, SLC25A39P2, SLC25A4, SLC25A40, SLC25A43,
SLC25A46, SLC25A48, SLC25A51, SLC25A51P4, SLC25A52, SLC26A10P, SLC26A11, SLC26A5, SLC26A8, SLC27A1, SLC27A3, SLC29A2, SLC29A4, SLC2A11, SLC2A14, SLC2A4RG, SLC2A8, SLC30A1, SLC30A10, SLC30A3, SLC30A5, SLC30A7, SLC30A8, SLC31A1, SLC33A1,
SLC33A2, SLC35A3, SLC35A5, SLC35B1, SLC35B2, SLC35D2, SLC35E1, SLC35E2B, SLC35E3, SLC35F2, SLC35F5, SLC35G4, SLC35G5, SLC35H1, SLC36A1, SLC36A4, SLC37A1, SLC37A4, SLC38A10, SLC38A11, SLC38A12, SLC38A2, SLC38A2-AS1, SLC38A4, SLC38A4-AS1,
SLC38A7, SLC38A8, SLC39A10, SLC39A12, SLC39A13, SLC39A14, SLC39A4, SLC39A9, SLC3A2, SLC40A1, SLC41A1, SLC41A3, SLC41A3-AS1, SLC43A1, SLC43A3, SLC44A2, SLC44A3, SLC44A3-AS1, SLC45A1, SLC45A3, SLC45A4, SLC46A1, SLC47A2, SLC48A1, SLC4A11,
SLC4A2, SLC4A3, SLC4A5, SLC4A8, SLC4A8-AS1, SLC50A1, SLC51A, SLC52A1, SLC5A1, SLC5A2, SLC5A3, SLC5A4-AS1, SLC60A2-DT, SLC61A1, SLC66A3, SLC67A1, SLC67A1-AS, SLC67A2, SLC68A1, SLC6A11, SLC6A15, SLC6A17, SLC6A20, SLC6A3, SLC6A8,
SLC71A2, SLC7A1, SLC7A11-AS1, SLC7A5, SLC7A5P1, SLC7A8, SLC7A9, SLC8A2, SLC8B1, SLC9A1, SLC9A2, SLC9A3, SLC9A3-OT1, SLC9A3P3, SLC9A6, SLC9A7P1, SLC9A8, SLC9B1, SLC9B2, SLC9D1, SLCO2B1, SLCO4A1, SLCO4A1-AS1, SLCO4C1, SLCO5A1,
SLCO6A1, SLF2, SLFN11, SLFN13, SLFN5, SLIRP, SLIT3, SLITRK3, SLITRK5, SLTM, SLU7, SMAD1, SMAD3, SMAD5, SMAD6, SMAD7, SMAD9, SMAP1, SMAP2, SMARCA2, SMARCA4, SMARCAD1, SMARCAD1-DT, SMARCD1, SMARCD2,
SMARCD3, SMARCE1, SMC5, SMCO4, SMCR8, SMDT1, SMG1P1, SMG5, SMG7, SMG7-AS1, SMG9, SMIM10, SMIM12, SMIM13, SMIM14, SMIM14-DT, SMIM17, SMIM19, SMIM2-AS1, SMIM24, SMIM29, SMIM36, SMIM43, SMIM5, SMIM7,
SMNDC1, SMO, SMOX, SMPD1, SMPD2, SMPD4, SMTN, SMTNL2, SMUG1, SMYD2, SMYD4, SMYD5, SNAI2, SNAI3, SNAI3-AS1, SNAP23, SNAP25-AS1, SNAP47, SNAPC3, SNAPC5, SNCA, SNCA-AS1, SNCAIP, SND1, SNED1,
SNF8, SNHG10, SNHG12, SNHG16, SNHG18, SNHG20, SNHG28, SNHG29, SNHG32, SNORA13, SNORA16A, SNORA26, SNORA50C, SNORA5A, SNORA71D, SNORA80B, SNORD104, SNORD115-10, SNORD115-11, SNORD115-21, SNORD115-32, SNORD115-36, SNORD115-37, SNORD12C, SNORD15A,
SNORD1C, SNORD2, SNORD24, SNORD33, SNORD34, SNORD35A, SNORD42B, SNORD43, SNORD46, SNORD48, SNORD49A, SNORD54, SNORD55, SNORD58A, SNORD58B, SNORD59A, SNPH, SNRNP200, SNRNP40, SNRNP70, SNRPA1, SNRPD2, SNTB1, SNTB2, SNTG1,
SNTG2, SNTG2-AS1, SNX1, SNX11, SNX15, SNX16, SNX19, SNX21, SNX24, SNX25, SNX25P1, SNX30-DT, SNX5, SNX8, SNX9, SOAT1, SOAT2, SOCS1, SOCS3, SOCS3-DT, SOCS4, SOCS5P2, SOCS5P3, SOCS5P5, SOCS6,
SOCS7, SORBS2-AS1, SORBS3, SORCS2, SORD, SORL1, SOS1, SOS2, SOX10, SOX17, SOX30, SOX9, SOX9-AS1, SP1, SP100, SP3, SP9, SPA17, SPACA1, SPACA5, SPACA6, SPACA9, SPAG1, SPAG16, SPAG17,
SPAG4, SPAG6, SPAG7, SPAG9, SPATA13, SPATA18, SPATA20, SPATA22, SPATA33, SPATA6, SPATA7, SPATC1, SPATC1L, SPATS1, SPC24, SPCS2, SPDYA, SPECC1, SPECC1-DT, SPEF1, SPEF2, SPEG, SPEM1, SPEN-AS1, SPG11,
SPHK1, SPHK2, SPHKAP, SPIDR, SPIN1, SPINDOC, SPINK2, SPINT1, SPINT1-AS1, SPINT2, SPIRE1, SPMAP1, SPMAP2, SPN, SPNS1, SPNS2, SPNS3, SPO11, SPOCD1, SPOCK3, SPON2, SPOUT1, SPPL2A, SPPL2B, SPPL3,
SPRED3, SPRTN, SPRY1, SPRY2, SPRY4, SPRYD7, SPSB3, SPSB4, SPTAN1, SPTB, SPTBN2, SPTBN4, SPTBN5, SPTLC1, SPTSSA, SPTSSB, SPX, SQLE-DT, SQOR, SRA1, SRBD1, SRC, SRCIN1, SRD5A1, SRD5A2,
SREBF1, SRGAP1, SRGAP3, SRL, SRM, SRP19, SRP68, SRPK2P1, SRPRA, SRPRB, SRRM1, SRRM2, SRRT, SRSF1, SRSF11, SRSF12, SRSF2, SRSF5, SRSF7, SS18, SS18L2, SSB, SSBL5P, SSBP2, SSBP3,
SSBP3P5, SSBP4, SSC4D, SSH1, SSH2, SSH3, SSPOP, SSR1, SSR4, SSR4P1, SSRP1, SSTR3, SSUH2, ST13P19, ST13P4, ST14, ST18, ST3GAL1, ST3GAL2, ST3GAL3, ST3GAL4, ST6GAL1, ST6GAL2, ST6GALNAC1, ST6GALNAC2,
ST6GALNAC3, ST6GALNAC4, ST6GALNAC6-1, ST8SIA1, ST8SIA4, ST8SIA5, ST8SIA6, STAC, STAG3, STAMBP, STARD3, STARD4-AS1, STARD5, STARD6, STARD8, STARD9, STAT1, STAT4-AS1, STAT5A, STAT6, STC1, STEAP2, STEAP2-AS1, STIL, STIM1,
STIM1-AS1, STIM2, STIMATE, STIMATE-MUSTN1, STIP1, STK10, STK11IP, STK16, STK24, STK25, STK26, STK31, STK32A, STK32B, STK32C, STK33, STK38L, STKLD1, STMN1, STMN3, STMN4, STMND1, STMP1, STN1, STOX1,
STOX2, STPG1, STRA6, STRADA, STRADB, STRIP2, STRN4, STX10, STX12, STX18, STX18-AS1, STX18P1, STX1A, STX1B, STX4, STX6, STX8, STXBP2, STXBP3, STXBP4, STXBP5, STXBP5-AS1, STYXL1, SUB1, SUCLA2,
SUCLA2-AS1, SUFU, SUGCT, SUGP1, SUGP2, SUGT1P3, SULF1, SULF2, SULT6B1, SUN1, SUN2, SUPT20H, SUPT20HL2, SUPT4H1, SUPV3L1, SUSD4, SUSD5, SUV39H1, SV2B, SV2C, SVIL, SVIL-AS1, SVIP, SVOPL, SWI5,
SWT1, SYBU, SYCE2, SYCP1, SYCP3, SYK, SYMPK, SYN2, SYN3, SYNCRIPP1, SYNDIG1L, SYNE1, SYNGAP1, SYNGR1, SYNJ1, SYNJ2, SYNPO, SYNPO2, SYNPO2L-AS1, SYNPR, SYNRG, SYS1, SYS1-DBNDD2, SYT13, SYT14,
SYT16, SYT17, SYT2, SYT3, SYT5, SYT6, SYT7, SYTL1, SYTL2, SYVN1, SZRD1, SZT2, TAB2, TAC1, TACC2, TACC3, TACR1, TACR2, TADA2B, TADA3, TAF1D, TAF4, TAF5L, TAF5LP1, TAF7L,
TAF9, TAFA2, TAFAZZIN, TAL1, TAMALIN, TANC1, TANGO2, TAP2, TAPBP, TAPBPL, TARBP2, TARDBP, TARID, TARS1, TAS2R5, TASOR2, TATDN2, TATDN3, TAX1BP1, TBC1D1, TBC1D10A, TBC1D13, TBC1D14, TBC1D16, TBC1D17,
TBC1D2B, TBC1D31, TBC1D5, TBC1D8, TBC1D8-AS1, TBC1D9B, TBCB, TBCCD1, TBCD, TBCK, TBK1, TBKBP1, TBL1XR1, TBL2, TBPL1, TBPL2, TBR1, TBX15, TBX2, TBX20, TBX21, TBX3, TBX4, TBX5, TBX5-AS1,
TBXAS1, TCAIM, TCEA2, TCEAL3, TCERG1, TCF15, TCF23, TCF25, TCF3, TCF4, TCF7L2, TCHP, TCIRG1, TCL1A, TCL1B, TCOF1, TCP1, TCP11, TCP1P3, TCTA, TCTN1, TCTN2, TDP1, TDP2, TDRD1,
TDRD15, TDRD3, TDRD5, TDRD7, TDRKH, TDRKH-AS1, TEAD1, TEAD2, TEAD3, TECPR1, TECR, TEF, TEFM, TEKT1, TEKT3, TENM2, TENM3, TENT4A, TENT4B, TENT5C-DT, TENT5D, TEP1, TEPSIN, TERF2, TERLR1,
TET2, TET3, TEX12, TEX13C, TEX26, TEX26-AS1, TEX264, TEX29, TEX38, TEX55, TF, TFAP2A, TFAP2C, TFAP4, TFB2M, TFCP2L1, TFDP1, TFDP3, TFE3, TFEB, TFIP11, TFPI2, TGFB2, TGFBR1, TGFBR3,
TGFBRAP1, TGIF1, TGM2, TGS1, TH2LCRR, THAP12, THAP12P3, THAP12P8, THAP3, THAP3P1, THAP5, THAP8, THBS1, THBS2, THBS4, THBS4-AS1, THEM4, THOP1, THPO, THSD1, THSD4, THTPA, THUMPD2, THY1, TIAL1,
TIAM1, TIAM1-AS1, TIE1, TIFA, TIFAB-AS1, TIGAR, TIGD1, TIGD4, TIGD6, TIGD7, TIMCC, TIMM21, TIMM44, TIMM50, TIMM8A, TIMP1, TIMP2, TIMP3, TINAGL1, TIPARP, TIPRL, TIRAP, TJP1, TJP2, TK1,
TK2, TKFC, TKT, TKTL2, TLCD1, TLCD2, TLCD4, TLCD4-RWDD3, TLE2, TLE3, TLE4, TLE5, TLE6, TLK2, TLL1, TLL2, TLN1, TLN2, TLR3, TLR5, TLX2, TLX3, TM2D2, TM4SF18-AS1, TM4SF19-AS1,
TM6SF2, TM7SF3, TMBIM1, TMBIM4, TMC4, TMC5, TMC6, TMC8, TMCC1, TMCC1-DT, TMCC2, TMCO1, TMCO4, TMED1, TMED3, TMED9, TMEM101, TMEM107, TMEM108, TMEM109, TMEM109-DT, TMEM11, TMEM11-DT, TMEM114, TMEM119,
TMEM121, TMEM123, TMEM123-DT, TMEM126A, TMEM128, TMEM129, TMEM130, TMEM131, TMEM131L, TMEM132A, TMEM132D, TMEM132E, TMEM138, TMEM14A, TMEM14C, TMEM154, TMEM163, TMEM169, TMEM170B, TMEM171, TMEM175, TMEM176A, TMEM176B, TMEM177, TMEM178B,
TMEM179B, TMEM182, TMEM184B, TMEM186, TMEM187, TMEM192, TMEM198, TMEM200C, TMEM201, TMEM208, TMEM213, TMEM214, TMEM216, TMEM217, TMEM219, TMEM220, TMEM220-AS1, TMEM223, TMEM229A, TMEM231, TMEM232, TMEM233, TMEM234, TMEM243, TMEM248,
TMEM248P1, TMEM25, TMEM250, TMEM255A, TMEM255B, TMEM258, TMEM26, TMEM260, TMEM263, TMEM265, TMEM266, TMEM267, TMEM268, TMEM30A-DT, TMEM33, TMEM39A, TMEM41A, TMEM42, TMEM43, TMEM44, TMEM45A, TMEM50A, TMEM51, TMEM51-AS1, TMEM59L,
TMEM61, TMEM62, TMEM63A, TMEM63B, TMEM63C, TMEM64, TMEM65, TMEM67, TMEM68, TMEM70, TMEM72, TMEM74, TMEM79, TMEM80, TMEM89, TMEM8B, TMEM9, TMEM91, TMEM92, TMEM94, TMEM95, TMEM97, TMF1, TMIE, TMOD2,
TMOD4, TMPOP2, TMPRSS12, TMPRSS5, TMPRSS9, TMTC4, TMX2, TMX2-CTNND1, TMX3, TMX4, TNC, TNFAIP1, TNFAIP2, TNFAIP8, TNFRSF10B-AS1, TNFRSF10C, TNFRSF11B, TNFRSF12A, TNFRSF19, TNFRSF1A, TNFSF11, TNFSF12, TNFSF12-TNFSF13, TNFSF13, TNFSF13B,
TNIK, TNIP1, TNIP2, TNK1, TNK2, TNKS2-DT, TNNC2, TNNT2, TNNT3, TNPO1, TNPO2, TNRC18, TNRC6A, TNRC6B, TNRC6C, TNS1, TNS1-AS1, TNS2, TNS3, TNXB, TOB2, TOE1, TOGARAM2, TOM1, TOM1L1,
TOMM20P2, TOMM22, TOMM40P4, TOP1MT, TOP2A, TOP3A, TOPBP1, TOR1AIP1, TOR1B, TOR2A, TOX-DT, TOX3, TP53, TP53BP1, TP53I11, TP53I3, TP53TG1, TPCN2, TPD52, TPD52L1, TPI1P2, TPK1, TPM1, TPM4, TPO,
TPRA1, TPRG1L, TPRN, TPST2, TPST2P1, TPTE2P7, TPTEP1, TRA2B, TRABD-AS1, TRABD2B, TRADD, TRAF2, TRAF3, TRAIP, TRAK1, TRAK2, TRAM1, TRAM1L1, TRAM2, TRAM2-AS1, TRAP1, TRAPPC12, TRAPPC13, TRAPPC14, TRAPPC2L,
TRAPPC3, TRAPPC4, TRAPPC9, TRCG1P, TRDMT1, TREH, TREX1, TRH, TRHDE, TRIAP1, TRIM14, TRIM17, TRIM2, TRIM23, TRIM24, TRIM26, TRIM3, TRIM32, TRIM35, TRIM36, TRIM39, TRIM41, TRIM44, TRIM45, TRIM46,
TRIM5, TRIM50, TRIM52, TRIM56, TRIM58, TRIM59, TRIM59-IFT80, TRIM60, TRIM61, TRIM65, TRIML2, TRIO, TRIOBP, TRIP10, TRIT1, TRMT10B, TRMT112, TRMT44, TRMT6, TRMT61B, TRNAU1AP, TRPA1, TRPC4, TRPC4AP, TRPC5,
TRPM1, TRPM3, TRPM4, TRPV1, TRPV2, TRPV4, TRPV6, TRUB1, TRUB2, TSC22D3, TSEN2, TSEN34, TSEN54, TSG101, TSGA10, TSHR, TSHZ2, TSHZ3, TSKS, TSLIG2, TSLP, TSN, TSNARE1, TSNAXIP1, TSPAN10,
TSPAN11, TSPAN14, TSPAN15, TSPAN17, TSPAN18, TSPAN3, TSPAN32, TSPAN5, TSPAN9, TSPEAR, TSPEAR-AS1, TSPO, TSPOAP1, TSPOAP1-AS1, TSPYL2, TSR2, TSSK1B, TSSK2, TSTD2, TSTD3, TTBK1, TTBK2, TTC12, TTC12-DT, TTC14,
TTC14-DT, TTC16, TTC22, TTC23, TTC23-AS1, TTC23L, TTC23L-AS1, TTC24, TTC28, TTC28-AS1, TTC33, TTC36-AS1, TTC39A, TTC39A-AS1, TTC39B, TTC4, TTC6, TTC8, TTF2, TTI1, TTI2, TTL, TTLL1, TTLL12, TTLL13,
TTLL3, TTLL4, TTLL6, TTLL7, TTLL9, TTPA, TTPAL, TTYH1, TTYH2, TTYH3, TUB, TUBA1C, TUBA3C, TUBB, TUBB3P1, TUBB4B, TUBB8, TUBB8P4, TUBB8P6, TUBD1, TUBG1, TUBG2, TUBGCP6, TUFM, TUFMP1,
TULP1, TULP3, TUSC1, TUSC2, TUT4, TVP23A, TWSG1, TXN2, TXNDC12, TXNDC15, TXNDC5, TXNIP, TXNL1, TXNL4A, TXNRD3, TYK2, TYMS, TYMSP2, TYW5, TZMP1, U2AF2, UACA, UAP1, UAP1L1, UBA5,
UBA6, UBA6-DT, UBAC1, UBALD2, UBAP1, UBAP1L, UBE2A, UBE2B, UBE2C, UBE2D3, UBE2E1, UBE2F, UBE2H, UBE2I, UBE2I-AS1, UBE2L5, UBE2O, UBE2Q1, UBE2Q2, UBE2Q2P1, UBE2U, UBE2W, UBE3A, UBE3B, UBE3D,
UBE4B, UBFD1, UBIAD1, UBL5, UBL7, UBN1, UBOX5-AS1, UBQLN4, UBR3, UBR4, UBTF, UBXN1, UBXN11, UBXN2B, UBXN6, UBXN8, UCHL1-DT, UCHL3, UCHL5, UCK1, UCP1, UCP2, UEVLD, UFD1, UFD1-AS1,
UFL1, UFSP1, UGDH, UGDH-AS1, UGP2, UGT1A1, UGT1A5, UGT3A1, UGT3A2, UGT8, UHMK1, UICLM, UIMC1, ULK1, ULK3, ULK4, UMAD1, UMODL1, UNC119, UNC119B, UNC13A, UNC13B, UNC13D, UNC45A, UNC50,
UNC5A, UNC5D, UNC79, UNC80, UNG, UNK, UNKL, UPB1, UPF1, UPK1A, UPK3A, UPP2, UQCC5, UQCC6, UQCRC1, UQCRFS1-DT, UQCRH, URB1, URB2, URGCP, URGCP-MRPS24, UROS, USF1, USH1C, USHBP1,
USO1, USP1, USP10, USP14, USP15, USP19, USP2, USP2-AS1, USP20, USP21, USP29, USP3-AS1, USP30, USP31, USP32, USP34-DT, USP35, USP36, USP37, USP38, USP38-DT, USP39, USP4, USP40, USP43,
USP44, USP47, USP54, USP7, USP7P1, USP8, USPL1, UTRN, UTS2B, UVRAG, UVSSA, VAC14, VAC14-AS1, VAMP4, VAMP8, VANGL2, VARS1, VASP, Vault-3, VAV1, VAV3, VAX1, VCAN, VCF1, VDR,
VEGFB, VEGFC, VENTXP1, VEPH1, VEZT, VGF, VGLL3, VHL, VILL, VIPAS39, VIPR1, VIPR2, VKORC1, VMA12, VMA22, VMAC, VMO1, VN1R38P, VOPP1, VPS13B, VPS13B-DT, VPS26B, VPS26C, VPS29, VPS33A,
VPS33B-DT, VPS35L, VPS36, VPS37C, VPS39, VPS45, VPS4A, VPS51, VPS51P1, VPS51P10, VPS51P11, VPS51P14, VPS54, VPS8, VPS9D1, VRK2, VRK3, VRTN, VSIG10, VSIG10L, VSIG2, VSNL1, VSTM2A, VSTM4, VSTM5,
VSX1, VTI1A, VTRNA2-1, VWCE, VWDE, VWF, WAPL, WARS1, WAS, WASF3, WASHC2A, WASHC2C, WASHC2FP, WASHC5, WASL-DT, WBP1, WBP2, WBP4, WDCP, WDFY3-AS2, WDFY4, WDHD1, WDR1, WDR12, WDR13,
WDR17, WDR20, WDR25, WDR26, WDR27, WDR3, WDR31, WDR33, WDR35, WDR35-DT, WDR41, WDR43, WDR47, WDR48, WDR5, WDR53, WDR59, WDR62, WDR7, WDR7-OT1, WDR70P1, WDR72, WDR77, WDR81, WDR83,
WDR83OS, WDR86, WDR87BP, WDR89, WDSUB1, WFDC2, WFDC3, WFS1, WHR1, WHSC1L2P, WIF1, WIPI2, WIZ, WLS, WNK2, WNK3, WNK4, WNT10B, WNT2, WNT4, WNT5A, WNT5B, WNT7A, WNT9B, WRAP73,
WSB2, WSCD1, WSCD2, WT1, WTAP, WTAPP1, WWC1, WWP2, WWTR1, WWTR1-AS1, XIAPP1, XIAPP3, XKR4, XKR5, XKR7, XKR8, XPA, XPO5, XPOTP1, XRCC3, XRN1, XRN2, XRRA1, XTBD1, XXYLT1,
XXYLT1-AS1, XYLT2, YAF2, YBEY, YBX1, YBX1P4, YBX1P7, YBX2, YEATS4, YIF1A, YIF1B, YIPF1, YIPF4, YJU2B, YKT6, YOD1, YTHDC1, YTHDC2, YWHAZ, YY1, Y_RNA, Z97200.1, Z98752.4, Z98884.1, Z99572.1,
Z99943.1, ZAP70, ZAR1, ZBBX, ZBED11, ZBED3-AS1, ZBED5, ZBED6, ZBED8L, ZBTB1, ZBTB10, ZBTB14, ZBTB20, ZBTB20-AS1, ZBTB32, ZBTB34, ZBTB35, ZBTB37, ZBTB38, ZBTB4, ZBTB40, ZBTB41, ZBTB44, ZBTB44-DT, ZBTB46,
ZBTB47, ZBTB49, ZBTB7C, ZBTB8A, ZBTB9, ZC2HC1A, ZC2HC1C, ZC3H10, ZC3H12A, ZC3H12D, ZC3H18, ZC3H3, ZC3H4, ZC4H2, ZCCHC10P1, ZCCHC17, ZCCHC18, ZCCHC2, ZCCHC4, ZCCHC8, ZDHHC1, ZDHHC11, ZDHHC12, ZDHHC14, ZDHHC16,
ZDHHC17, ZDHHC23, ZDHHC24, ZDHHC3, ZDHHC5, ZDHHC6, ZDHHC7, ZDHHC9, ZEB2, ZEB2-AS1, ZFAND1, ZFAND2B, ZFAND4, ZFAND5, ZFAS1, ZFAT, ZFHX2, ZFHX4, ZFP1, ZFP14, ZFP28, ZFP28-DT, ZFP3-DT, ZFP30, ZFP36L1,
ZFP37, ZFP57, ZFP62, ZFP64, ZFP69B, ZFP82, ZFP90, ZFP91P1, ZFPL1, ZFR2, ZFTRAF1, ZFYVE21, ZFYVE9, ZGPAT, ZHX1, ZHX2, ZHX3, ZIC1, ZIC2, ZIC5, ZKSCAN1, ZKSCAN7, ZMAT3, ZMAT4, ZMIZ2,
ZMYM2, ZMYM4, ZMYM6, ZMYND10, ZMYND8, ZNF100, ZNF106, ZNF114, ZNF12, ZNF132, ZNF140, ZNF143, ZNF143-AS1, ZNF148, ZNF16, ZNF160, ZNF174, ZNF177, ZNF180, ZNF181, ZNF195, ZNF2, ZNF200, ZNF202, ZNF205,
ZNF212, ZNF213, ZNF213-AS1, ZNF214, ZNF219, ZNF22-AS1, ZNF225-AS1, ZNF227, ZNF229, ZNF23, ZNF232, ZNF232-AS1, ZNF234, ZNF236, ZNF236-DT, ZNF24, ZNF248, ZNF25-DT, ZNF252P, ZNF252P-AS1, ZNF256, ZNF260, ZNF263, ZNF266, ZNF267,
ZNF273, ZNF274, ZNF276, ZNF280B, ZNF283, ZNF285, ZNF287, ZNF292, ZNF295-AS1, ZNF296, ZNF30, ZNF300, ZNF302, ZNF311, ZNF318, ZNF324B, ZNF326, ZNF329, ZNF334, ZNF337-AS1, ZNF343, ZNF345, ZNF346, ZNF347, ZNF350-AS1,
ZNF354C, ZNF362, ZNF382, ZNF384, ZNF385A, ZNF385C, ZNF385D, ZNF395, ZNF397, ZNF407, ZNF407-AS1, ZNF410, ZNF418, ZNF419, ZNF420, ZNF423, ZNF426, ZNF426-DT, ZNF428, ZNF432, ZNF433-AS1, ZNF436, ZNF436-AS1, ZNF439, ZNF444,
ZNF445, ZNF449, ZNF454, ZNF460, ZNF460-AS1, ZNF470, ZNF471, ZNF473, ZNF483, ZNF487, ZNF490, ZNF496, ZNF497, ZNF500, ZNF501, ZNF502, ZNF503, ZNF503-AS2, ZNF512B, ZNF513, ZNF514, ZNF516, ZNF516-AS1, ZNF518A, ZNF521,
ZNF524, ZNF527, ZNF528, ZNF528-AS1, ZNF529, ZNF529-AS1, ZNF536, ZNF540, ZNF542P, ZNF546, ZNF550, ZNF555, ZNF558, ZNF565, ZNF568, ZNF569, ZNF570, ZNF571-AS1, ZNF573, ZNF575, ZNF577, ZNF578, ZNF581, ZNF582, ZNF582-DT,
ZNF583, ZNF587B, ZNF589, ZNF594, ZNF594-DT, ZNF605, ZNF607, ZNF609, ZNF611, ZNF614, ZNF619, ZNF624, ZNF638, ZNF641, ZNF644, ZNF649-AS1, ZNF652, ZNF652-AS1, ZNF653, ZNF654, ZNF655, ZNF660, ZNF662, ZNF664, ZNF667,
ZNF667-AS1, ZNF677, ZNF682, ZNF683, ZNF687, ZNF687-AS1, ZNF692, ZNF692-DT, ZNF696, ZNF697, ZNF699, ZNF702P, ZNF704, ZNF709, ZNF71, ZNF710, ZNF717, ZNF721, ZNF732, ZNF746, ZNF75D, ZNF76, ZNF764, ZNF77, ZNF770,
ZNF773, ZNF774, ZNF775, ZNF778, ZNF780B, ZNF781, ZNF782, ZNF785, ZNF786, ZNF790, ZNF790-AS1, ZNF799, ZNF800, ZNF805, ZNF813, ZNF814, ZNF829, ZNF83, ZNF836, ZNF839, ZNF84-DT, ZNF850, ZNF850-DT, ZNF875, ZNF879,
ZNF892, ZNF90, ZNF98, ZNFX1, ZNHIT3, ZNRF1, ZP1, ZPBP, ZPBP2, ZPR1, ZRANB3, ZSCAN12, ZSCAN16-AS1, ZSCAN18, ZSCAN2, ZSCAN25, ZSCAN32, ZSCAN5A, ZSWIM2, ZSWIM4, ZSWIM6, ZSWIM7, ZSWIM8, ZSWIM9, ZYG11B,
ZYX, ZZEF1, ZZZ3

Factor: LARP7 (La ribonucleoprotein 7, transcriptional regulator)
